PMC2752847__F1
Homo sapiens, Harmonizome dataset PFOCR Pathway Figure Associations 2024

Type I interferon production by dendritic cells in host defense (Pathway Figure Optical Character Recognition, )

Study: PMC2752847
Link: https://pfocr.wikipathways.org/figures/PMC2752847__F1.html
Set type: pathway
Association: protein-pathway associations extracted from figures in published literature
Measurement: association by literature curation

Genes (7):
- TLR2 (toll like receptor 2)
- TLR7 (toll like receptor 7)
- MAVS (mitochondrial antiviral signaling protein)
- IRF3 (interferon regulatory factor 3)
- TLR1 (toll like receptor 1)
- IRAK4 (interleukin 1 receptor associated kinase 4)
- PDC (phosducin)
